EC-GI-10
Homo sapiens, Enrichr library DepMap CRISPR GeneDependency CellLines 2023

Set type: genes whose CRISPR knockout reduces the fitness of a cancer cell line
Resource: https://depmap.org/

Genes (473):
SNRNP48, MRPL12, KLF5, RNF181, DROSHA, SNRPA, EPOP, MRPS35, SNRPD3, NDUFB6, DHRS4, KDM8, H3C1, KATNB1, INTS15, NDUFB1, MRPS18B, TBC1D10C, LENG8, NSMF, CNOT2, KRAS, COMT, VPS52, LEMD2,
ANAPC13, ARID2, ICE2, NFYA, ARPC2, TSLIG3B, CEPT1, ORC2, TMEM41B, SERF2, CEBPB, HSD17B10, UBIAD1, COX5B, VOPP1, CYC1, RBBP7, ERBB3, GRHL2, ATP5MG, ZNF143, SETDB1, RAB7A, POLR3D, RPS10,
LIN9, EIF3L, QRSL1, DUXA, COIL, ZNHIT1, TAFAZZIN, SLC25A5, C9orf78, RNASEK, PPP2R2A, CACNB1, CACNB3, RPSA, RIF1, MBLAC1, NFE2L3, NDUFS2, LAMTOR4, CAMLG, GET1, H2AC7, CHD8, MRPS2, HNRNPD,
MRPL48, RPL6, OST4, ATP5PO, RMND5A, LSM14A, OSBPL9, TCERG1, RRN3, TNNT2, MRM2, VMA21, DLGAP5, WARS2, H2BC26, ADAT3, MRPS25, CAPRIN1, APC, KMT2D, EXT1, EGFR, ATP6V0E1, TBKBP1, GET4,
NUP58, UQCR11, B4GALT7, COMMD8, POFUT1, STARD3, AGPAT2, B4GALT3, UBE2H, ITGA3, PRDM10, ASPM, RPRML, OR4K2, INS, PARL, PYURF, PTCD1, XYLT2, HARS2, PROCA1, YWHAZ, ATP5MC1, LCN6, ERBB2,
INHBE, TRAF2, USE1, MPHOSPH8, OR4C46, IER3, RELA, RPL36A, CENPO, KRTAP5-1, CUL2, ZFC3H1, PPP6R3, MED7, ARF6, SRRM2, RPL15, RNF168, CASC3, HSF1, MIIP, ASCC3, ATP5ME, MT1G, CAND1,
MRPL58, NOSIP, PCNT, IDH3A, AKR1B15, RTRAF, DNAJA1, KCNJ9, UBC, TBX1, LSM12, PCNX3, RSAD1, HUS1, MRPL16, CTAGE9, MBTPS2, KLHL11, TIMM8A, SPRR1B, NDUFS3, ATP5PF, UQCC2, FOSL1, LCE1F,
GOLGA6B, BARD1, MEAF6, DPP7, HNRNPA2B1, SAP130, PRPF39, SPMAP1, BBLN, ERAL1, VPS29, SAMD14, FAM89B, MRPS28, RABL2A, TP63, HECTD1, ORC3, RRAGA, SDHAF1, RPS2, ZNF622, LCE2C, ATP23, SSX5,
CA5A, NDUFA6, USP24, NDUFS1, TCAP, MZT2A, TSPYL5, CSTF2, EIF1AY, STN1, TAF1D, TRIM61, NR2C2AP, XKR7, KEAP1, FADD, MRPL46, TMEM41A, TSPAN31, ZFP36L2, SGCA, KNTC1, NPEPPS, PC, HEXIM1,
ATXN10, WDR36, RBM15, PPP1R3E, WAC, FCGR1A, HOXB9, COXFA4, CEP43, EEF1A1, RANBP1, KIFBP, KCNK7, CXXC1, PIK3CA, SLC39A10, RHBDF1, CKS2, NUP35, TIPARP, INTS4, SMG1, SPAG5, RPL13A, SFTA2,
DDX1, MRPS6, CAB39, PTMS, FIS1, WDR73, ALX3, JUNB, SYNCRIP, PFDN4, CTXN1, RPUSD4, KIAA1143, ZC3H13, TOR4A, PTP4A1, SPTSSA, ADRM1, H4C1, NOTCH1, MRPL44, DDA1, ZNF593, FARS2, IL1R1,
SCRN2, MRE11, NAA38, NME6, TRNAU1AP, MED10, ARMC10, NUTM2A, STRIP1, AMBRA1, HOXD13, CHKA, KAT2A, NDUFV1, NOA1, GOLGA6L6, VPS4A, MED19, LENG1, ARHGAP11A, MRPL28, TOR2A, FBLIM1, WDR70, UQCC3,
RPRD1B, MRPL14, NDUFC1, COX6C, NDUFA8, GCN1, NISCH, RPL7L1, RMI2, RBM10, GPR179, LCN15, NDUFA2, C18ORF21, WDR26, RSPH9, MYG1, H2AC25, TADA2B, AMFR, CANT1, PRCC, TWF1, LRRC37B, HAP1,
MIMS1, POLR1D, CD151, SETX, GGT1, PTDSS1, TYRO3, GOLGA8N, FAAP20, SOWAHC, SCYL1, COG4, GLMN, C1orf122, CWC25, RPL23A, RICTOR, ZNF236, TTC22, POC1A, GJA3, MT2A, CIT, MED24, EXT2,
VPS54, GMNN, TMSB10, CNOT9, SIMC1, SREBF1, AARS2, HMGN1, TUBB4B, CDK5RAP3, GOLGA6D, METTL1, LRRC37A2, AMY2A, COX11, TOX4, MRPS27, HAPSTR1, UBA6, BET1, H1-2, TMEM165, NDUFB8, RPL35A, SUMO2,
NPM1, EARS2, KHSRP, METTL17, PNISR, STX4, MRPS15, KMT5B, MAEA, MED15, MIEN1, TIMM17A, DNAJB6, ID1, CDK6, PIGH, MRPL54, PDCD6IP, MAPRE1, UBE2Z, DPY30, TLCD1, ELOF1, TSC22D2, MATN1,
NFKBIA, RARS2, MRPL23, JMJD6, UQCRQ, TNPO1, WWTR1, HNRNPA1, PDCD5, TMX2, TEN1, LARS2, VEZT, GOLGA8M, TRIP13, RFC1, CITED4, EDF1, HSPA13, GAB1, NOL4L, PRKRIP1, EAF1, UBE2S, NKAPD1,
EXTL3, C1QTNF1, SNAP29, STRC, POT1, OR4K1, OR4N2, POLR2M, COQ2, USP18, C1QTNF4, BAZ1B, MYBL2, SCG5, BRAT1, RBM23, MIOS, YPEL1, MRPL18, SMIM3, EMC4, OR1E2, ECSIT, DCTN1, METTL15,
MRPL17, HSD17B12, TWNK, RPL21, UCHL5, PHF12, BIRC6, STXBP3, CBX1, HCN2, DDN, MCMBP, CMC1, MTFMT, CYB5B, CENPP, SLC35B2, C6orf136, ANKRD49, POLR1G, PDK2, LGALS9, NXT1
